GO term: glutaminyl-peptide cyclotransferase activity
Species: Dictyostelium discoideum
Database: Gene Ontology annotations
Description: Catalysis of the reaction: N-terminal L-glutaminyl-[peptide] = N-terminal 5-oxo-L-prolyl-[peptide] + NH4+.
Identifier: GO:0016603
Parent terms: is a aminoacyltransferase activity; is a catalytic activity, acting on a protein
Aspect: molecular function
Evidence codes: IBA biological aspect of ancestor; IEA electronic annotation; ISS sequence or structural similarity

Genes annotated directly (1):
- qpct (glutaminyl-peptide cyclotransferase): enables, IEA; ISS; IBA
